nephric duct morphogenesis
Homo sapiens, miEAA, miRPathDB GO Biological process mature

microRNAs (2):
- hsa-miR-141-3p
- hsa-miR-200a-3p
